juvenile myoclonic epilepsy
Caenorhabditis elegans, Alliance of Genome Resources disease annotations

A adolescence-adult electroclinical syndrome that is characterized by brief, involuntary twitching of a muscle or a group of muscles (myoclonus) early in the morning with onset between 12 and 18 years.

Identifier: DOID:4890
Synonyms: Adolescent Myoclonic Epilepsies; Adolescent Myoclonic Epilepsy; EJM; impulsive petit mal; Impulsive Petit Mal Epilepsy; Janz Impulsive Petit Mal
Parent terms: is a adolescence-adult electroclinical syndrome; is a Myoclonic Epilepsies
Child terms with annotated genes: juvenile myoclonic epilepsy 10 (1)
Evidence codes: IEA electronic annotation

Associated genes (7):
- bet-1 (Bromodomain-containing protein bet-1): implicated via orthology, IEA based on BRD2 (Hsa)
- clh-2 (Chloride channel protein): implicated via orthology, IEA based on CLCN2 (Hsa)
- clh-3 (Chloride channel protein;Chloride channel protein clh-3): implicated via orthology, IEA based on CLCN2 (Hsa)
- clh-4 (Chloride channel protein): implicated via orthology, IEA based on CLCN2 (Hsa)
- dkf-1 (Serine/threonine-protein kinase dkf-1): implicated via orthology, IEA based on Prkd1 (Mmu)
- dkf-2 (Serine/threonine-protein kinase dkf-2): implicated via orthology, IEA based on Prkd1 (Mmu)
- efhc-1 (DM10 domain-containing protein): implicated via orthology, IEA based on Efhc1 (Mmu); IEA based on EFHC1 (Hsa)

Further genes annotated to more specific terms (1):
dyf-5
